GO term: interferon receptor activity
Species: Mus musculus
Database: Gene Ontology annotations
Description: Combining with an interferon and transmitting the signal from one side of the membrane to the other to initiate a change in cell activity.
Identifier: GO:0004904
Synonyms: IFN receptor activity
Parent terms: is a cytokine receptor activity
Child terms with annotated genes: type I interferon receptor activity (2); type II interferon receptor activity (2)
Aspect: molecular function
Evidence codes: IEA electronic annotation; IMP mutant phenotype

Genes annotated directly (1):
- Ifnar1 (interferon (alpha and beta) receptor 1): enables, IMP PMID:16139798; IMP PMID:27129230; IEA

Further genes annotated to more specific terms (3):
Ifngr2, Ifngr1, Ifnar2
